PD233899
Homo sapiens, Probes & Drugs

Targets (4):
- KMT2A (lysine methyltransferase 2A): biochemical pActivity 5.15
- MEN1 (menin 1): biochemical pActivity 5.15
- CYP2C9 (cytochrome P450 family 2 subfamily C member 9): biochemical pActivity 5.0
- CYP2C19 (cytochrome P450 family 2 subfamily C member 19): biochemical pActivity 5.35
